Organism: Homo sapiens
Source: Enrichr library Orphanet Augmented 2021
Set type: genes associated with a disease
Resource: http://www.orphadata.org/

Genes (101):
- SGIP1 (SH3GL interacting endocytic adaptor 1)
- DOK5 (docking protein 5)
- CNTN3 (contactin 3)
- SEMA6D (semaphorin 6D)
- NTRK3 (neurotrophic receptor tyrosine kinase 3)
- NSG2 (neuronal vesicle trafficking associated 2)
- ROBO2 (roundabout guidance receptor 2)
- FGF1 (fibroblast growth factor 1)
- PLP1 (proteolipid protein 1)
- FAIM2 (Fas apoptotic inhibitory molecule 2)
- KCTD16 (potassium channel tetramerization domain containing 16)
- SPHKAP (SPHK1 interactor, AKAP domain containing)
- CAMK2A (calcium/calmodulin dependent protein kinase II alpha)
- TMEM35A (transmembrane protein 35A)
- NCAN (neurocan)
- GAP43 (growth associated protein 43)
- MAPK10 (mitogen-activated protein kinase 10)
- FRMPD4 (FERM and PDZ domain containing 4)
- SLC1A2 (solute carrier family 1 member 2)
- CSRNP3 (cysteine and serine rich nuclear protein 3)
- COL11A1 (collagen type XI alpha 1 chain)
- CADPS (calcium dependent secretion activator)
- C11orf87 (chromosome 11 open reading frame 87)
- ZNF385D (zinc finger protein 385D)
- SLC6A1 (solute carrier family 6 member 1)
- PTPN5 (protein tyrosine phosphatase non-receptor type 5)
- PLPPR4 (phospholipid phosphatase related 4)
- NTM (neurotrimin)
- PAK3 (p21 (RAC1) activated kinase 3)
- TCEAL7 (transcription elongation factor A like 7)
- CNTN2 (contactin 2)
- SCN2A (sodium voltage-gated channel alpha subunit 2)
- SYNPR (synaptoporin)
- NOVA1 (NOVA alternative splicing regulator 1)
- ADCYAP1R1 (ADCYAP receptor type I)
- GRIA1 (glutamate ionotropic receptor AMPA type subunit 1)
- PCDHGC5 (protocadherin gamma subfamily C, 5)
- RGS7BP (regulator of G protein signaling 7 binding protein)
- CADM3 (cell adhesion molecule 3)
- CTNND2 (catenin delta 2)
- SEMA5A (semaphorin 5A)
- FMN2 (formin 2)
- LDB2 (LIM domain binding 2)
- TMEM196 (transmembrane protein 196)
- PTPRD (protein tyrosine phosphatase receptor type D)
- LSAMP (limbic system associated membrane protein)
- STMN2 (stathmin 2)
- CLIP3 (CAP-Gly domain containing linker protein 3)
- KCNIP1 (potassium voltage-gated channel interacting protein 1)
- ADCY8 (adenylate cyclase 8)
- THY1 (Thy-1 cell surface antigen)
- GRIA3 (glutamate ionotropic receptor AMPA type subunit 3)
- SERP2 (stress associated endoplasmic reticulum protein family member 2)
- DCLK1 (doublecortin like kinase 1)
- MAP6 (microtubule associated protein 6)
- SYNDIG1 (synapse differentiation inducing 1)
- MASP1 (MBL associated serine protease 1)
- CDH11 (cadherin 11)
- PDGFRA (platelet derived growth factor receptor alpha)
- CACNA1C (calcium voltage-gated channel subunit alpha1 C)
- ATP1A2 (ATPase Na+/K+ transporting subunit alpha 2)
- PNMA8B (PNMA family member 8B)
- KCNA4 (potassium voltage-gated channel subfamily A member 4)
- TCEAL5 (transcription elongation factor A like 5)
- TRPM3 (transient receptor potential cation channel subfamily M member 3)
- KCND3 (potassium voltage-gated channel subfamily D member 3)
- TCEAL2 (transcription elongation factor A like 2)
- NFASC (neurofascin)
- KCND2 (potassium voltage-gated channel subfamily D member 2)
- TMEM132B (transmembrane protein 132B)
- CSMD2 (CUB and Sushi multiple domains 2)
- GRIA4 (glutamate ionotropic receptor AMPA type subunit 4)
- GRIN2A (glutamate ionotropic receptor NMDA type subunit 2A)
- ADGRA1 (adhesion G protein-coupled receptor A1)
- PTN (pleiotrophin)
- NRXN1 (neurexin 1)
- CDR1 (cerebellar degeneration related 1)
- LRRC4C (leucine rich repeat containing 4C)
- ST8SIA3 (ST8 alpha-N-acetyl-neuraminide alpha-2,8-sialyltransferase 3)
- STMN4 (stathmin 4)
- RUNX1T1 (RUNX1 partner transcriptional co-repressor 1)
- ASTN1 (astrotactin 1)
- PHYHIPL (phytanoyl-CoA 2-hydroxylase interacting protein like)
- ADGRB3 (adhesion G protein-coupled receptor B3)
- OPCML (opioid binding protein/cell adhesion molecule like)
- ANK2 (ankyrin 2)
- FGF14 (fibroblast growth factor 14)
- NTRK2 (neurotrophic receptor tyrosine kinase 2)
- LRRTM3 (leucine rich repeat transmembrane neuronal 3)
- HTR2A (5-hydroxytryptamine receptor 2A)
- NPAS3 (neuronal PAS domain protein 3)
- GRIA2 (glutamate ionotropic receptor AMPA type subunit 2)
- KCNT2 (potassium sodium-activated channel subfamily T member 2)
- MAGI2 (membrane associated guanylate kinase, WW and PDZ domain containing 2)
- RBFOX1 (RNA binding fox-1 homolog 1)
- MAP1B (microtubule associated protein 1B)
- TCEAL6 (transcription elongation factor A like 6)
- CTNNA2 (catenin alpha 2)
- LRFN5 (leucine rich repeat and fibronectin type III domain containing 5)
- BRINP1 (BMP/retinoic acid inducible neural specific 1)
- DGKI (diacylglycerol kinase iota)

Set: X-linked intellectual disability due to GRIA3 mutations ORPHA:364028
